Organism: Homo sapiens
Source: Enrichr library huMAP
Set type: proteins that physically interact with the named protein or belong to its complex
Resource: http://proteincomplexes.org/

Genes (11):
BTF3, CKB, RPL23A, RPL30, RPLP0, RPLP2, RPS20, RPS3, RPS3A, RPS8, TPM4

Gene list: MYH7B
